# thiamine diphosphokinase activity

Organism: Macaca mulatta
Source: Gene Ontology annotations
Aspect: molecular function
Evidence codes: IBA biological aspect of ancestor; IEA electronic annotation

Catalysis of the reaction: ATP + thiamine = AMP + thiamine diphosphate.

Genes annotated directly (1):
- TPK1 (thiamin pyrophosphokinase 1): enables, IBA; IEA

Identifier: GO:0004788
Synonyms: thiamin diphosphokinase activity; thiamin pyrophosphokinase activity; thiamine pyrophosphokinase activity
Parent terms: is a diphosphotransferase activity
